# COLO205

Organism: Homo sapiens
Source: Harmonizome dataset CCLE Cell Line Gene CNV Profiles
Set type: cell line
Association: gene-cell line associations by copy number variation of gene across cell lines
Measurement: copy number variation by microarray

High copy number (583):
LINC00326, MYB, LINC01312, COL21A1, HMGA1P7, BCLAF1, PDE7B, SLC2A12, MTFR2, ZFAND3, TCF21, EYA4, MIR3662, ALDH8A1, LINC01010, SLC35D3, NHEG1, IL20RA, MAP7, MIR9-2HG, TLR4, SLC25A51P1, PTP4A1, MIR548A2, PHF3,
BTBD9, RPL7L1, PEX39, BICRAL, AHI1-DT, HCRTR2, HMGCLL1, MAP3K5, AHI1, TBPL1, SGK1, IL22RA2, OLIG3, IFNGR1, PERP, TDRG1, MOCS1, TSPO2, OARD1, APOBEC2, TREML1, NFYA, UNC5CL, LINC00951, DAAM2,
GLO1, ADCY10P1, LOC100131047, SAYSD1, KCNK5, GLP1R, KCNK17, KCNK16, DNAH8, TBCC, UBR2, ATP6V0CP3, PRPH2, LRFN2, BMP5, KCTD4, LINC00330, GFRAL, SIAH3, HTR2A, ERICH6B, CBY2, TPT1, SNORA31, LINC00563,
SLITRK5, MIR4500, SLC25A30, COG3, LCP1, RUBCNL, RNU6-66P, TPT1-AS1, ZC3H13, CPB2, CPB2-AS1, ESD, SUCLA2, NUDT15, ARL11, EBPL, ITM2B, RB1-DT, KPNA3, RCBTB1, SACK1B, MED4-AS1, MED4, MIR4500HG, GTF2F2,
LOC100130476, TNFAIP3, TREM2, TREM1, TREML3P, TREML5P, TREML4, NCR2, MIR4641, TREML2, FOXP4, KIF6, MDFI, TRPC4, POSTN, LINC00571, UFM1, LINC00547, COL4A1, LINC00558, FAM216B, MIR5007, RNU6-64P, GPALPP1, NUFIP1,
LACC1, CCDC122, TPTE2P1, TSC22D1-AS1, NRAD1, SMIM2-IT1, LINC00366, MIR1297, SERP2, TSC22D1, MTRF1, MIR5006, OR7E37P, NAA16, SUGT1P3, RGCC, VWA8-AS1, WBP4, KBTBD7, VWA8, KBTBD6, NHLRC3, AKAP11, TNFSF11, MIR4305,
COG6, N4BP2L1, ZAR1L, LHFPL6, MICOS10P1, N4BP2L2-IT2, N4BP2L2, PABPC3, PROSER1, STOML3, AMER2, SETDB2, FREM2, PHF11, CAB39L, LINC00462, CTAGE10P, MLNR, CYSLTR2, RCBTB2, CDADC1, ENOX1, LINC00332, LINC00548, FNDC3A,
CPAP, BRCA2, C1QTNF9, ATP12A, RNF17, SLC46A3, MTUS2-AS1, SLC7A1, EXOSC8, CSNK1A1L, ALG5, SUPT20H, CCNA1, SERTM1, RFXAP, MAB21L1, SMAD9, MIR320D1, MIR621, LINC00457, MRPS31, SLC25A15, SOHLH2, SPART-AS1, SPART,
DCLK1, RPS16P5, TPTE2P5, GSTA3, TRERF1, GSTA5, GSTA7P, MIR4499, GSTA1, MEDAG, TEX26-AS1, LINC00398, LINC00426, PGC, TFEB, SUGT1, CNMD, MIR759, OLFM4, PCDH8, GSTA4, CILK1, FBXO9, MIR5685, ELOVL5,
GCM1, DIAPH3-AS2, PCDH20, TDRD3, DIAPH3-AS1, MIR3169, DIAPH3, PEX7, ELF1, MYO16-AS1, NBEA, DGKH, RFC3, CDK8, RNF6, WASF3, SHISA2, GPR12, PDS5B, SPRYD7, ST13P4, MIR3613, LPAR6, KCNRG, MYO16,
TRIM13, TMEM272, CCDC70, DHRS12, WDFY2, MIR4703, MIR16-1, MIR15A, DLEU1, LINC00550, TPTE2P6, ATXN8OS, UBL3, VPS36, RNU6-71P, CKAP2, MTMR6, THSD1, BASP1P1, RNU6-67P, NUP58, TINAG, SACS, SGCG, LINC00327,
MIPEPP3, FGF9, SAP18, SKA3, MRPL57, ZDHHC20, MICU2, LINC00424, UTP14C, ALG11, SPATA13-AS1, MIR2276, SPATA13, C1QTNF9B, PCOTH, MIPEP, PRR20E, PRR20C, PRR20D, PRR20B, PRR20A, GTF3A, MTIF3, RASL11A, SNORD102,
RPL21, SNORA27, POMP, GSX1, POLR1D, LNX2, MTUS2, LINC00544, LINC00297, KATNAL1, LATS2, XPO4, MRPS31P5, EEF1AKMT1, GJB6, KLHL31, HMGB1, USPL1, MLIP-IT1, LRRC1, MRPS10, GUCA1B, C6orf132, GUCA1A, EFHC1,
PAQR8, LOC730101, TRAM2, TMEM14A, HSPH1, EEF1DP3, TOMM6, FRS3, PRICKLE4, ATP7B, RNU6-78P, RXFP2, LINC00348, HNRNPA1L2, GJA3, GJB2, GCLC, EDNRB, ALOX5AP, PCDH9-AS3, KL, STARD13-AS, LINC00423, RNU6-76P, DLEU7,
DLEU7-AS1, RNASEH2B-AS1, FAM124A, USP12, NEK3, NEK5, RNU6-69P, SLITRK6, RB1, PCDH9, PAN3-AS1, PAN3, URAD, FLT1, LINC00331, FOXO1, IL17D, IFT88, LINC00598, CRYL1, PSPC1, TNFRSF19, MPHOSPH8, LINC00333, MIR3665,
SCEL, SLAIN1, LINC00446, EPSTI1, TAF8, IL17A, MIR133B, MIR206, IL17F, MCM3, RNASEH2B, GUCY1B2, MED20, BYSL, USP49, CCND3, ZMYM2, PCDH17, LINC00442, RNU6-52P, TUBA3C, LINC00421, ANKRD26P3, FLT3, SERPINE3,
MIR5693, ACOD1, BTF3P11, INTS6, DLEU2, KLHL1, PARP4, MYCBP2-AS1, LINC00433, FBXL3, CLN5, LINC00351, NDFIP2-AS1, RBM26-AS1, CDX2, PDX1, ATP5F1EP2, POU4F1, OBI1, CCDC169-SOHLH2, CCDC169, RAP2A, FRMPD4, PCCA-AS1, TMTC4,
MBNL2, TPTE2, PCDH9-AS2, ZMYM5, KIF2B, LINC00353, KCTD12, MYCBP2, ATP8A2, NDFIP2, RBM26, TEX26, SPRY2, OR7E156P, GGACT, NCOR2, CTAGE11P, B3GLCT, RNF113B, MIR3170, PCCA, ZIC2, ZIC5, ANKRD20A9P, LINC00381,
STARD13, GOLGA6A, BORA, MZT1, DIS3, PKHD1, UCHL3, LMO7DN, LINC00347, MIR2681, GPR183, GPR18, MIR4705, ITGBL1, DACH1, LINC00359, ARGLU1-DT, METTL21C, TPP2, ARGLU1, EFNB2, NALCN-AS1, LMO7, ABHD13, LINC00443,
OXGR1, IPO5, STK24, SLC15A1, SPACA7, SOX1, LOC283731, ISLR2, PIBF1, ISLR, STRA6, ASTN2, TBC1D4, TUBGCP3, LINC00460, DAOA, DAOA-AS1, ATP11AUN, MIR4306, FKSG29, UBAC2-AS1, MIR623, METTL21EP, ERCC5, BIVM-ERCC5,
UBAC2, FGF14-IT1, FGF14-AS2, GPR180, MCF2L-AS1, SEMA7A, LOC729739, CYP11A1, LINC00343, ING1, BIVM, LRTM3, TEX30, POGLUT2, OBI1-AS1, LIG4, LINC00559, PROZ, F10, F7, KLF12, CCDC33, TEX29, IRS2, CLDN10-AS1,
SLC10A2, PRECSIT, ANKRD10, CLYBL, NBPF9, MIR548AS, DCT, TGDS, DOCK9, HS6ST3, DZIP1, SOX21, CLDN10, GPC6-AS2, UGGT2, RNU6-53P, ARHGEF7, FRY, MIR622, NAXD, CARS2, COMMD6, KLF5, RAB20, ABCC4,
TNFSF13B, LRCH1, FARP1, DNAJC3, COL4A2-AS1, COL4A2, NALCN, NALF1, GPC5-AS1, TM9SF2, MLIP, FGF14, LINC00410, CSMD3, DNAJC15, PML, RBL2, LINC00379, HBS1L, MIR17, MIR20A, MIR92A1, MIR19A, MIR19B1, MIR17HG,
MIR18A, MIR2053, MCF2L, GPC5, LINC01193, EYS, GPR149, DDX11L10

Low copy number (192):
VWC2, SDCCAG8, SMCO4, IFT22, CCDC85A, PSD3, CDH13, TMEM11, FANCL, ZNF385B, VRK2, PHACTR3, TRPC6, LGALS9B, TFAP2D, TFAP2B, GBE1, SLC35B2, TMEM151B, HSP90AB1, MIR4647, NFKBIE, SLC29A1, RUMY2, LOC649352,
SPATS1, MIR4642, MTSS1, DRC5, MRPL14, TMEM63B, CAPN11, FCGR1BP, H2BP1, CDC5L, AARS2, PGK2, CRISP2, CRISP3, RHAG, C6orf141, GLYATL3, CBR3-AS1, PCDHA11, BCR, LINC03040, MMUT, CENPQ, CRISP1, ENPP5,
ENPP4, DEFB110, DEFB113, DEFB112, DEFB133, DEFB114, ANKRD66, TDRD6, PLA2G7, SLC25A27, VEGFA, MAD2L1BP, GTPBP2, RSPH9, MRPS18A, ADGRF5, MEP1A, LRRC73, DLK2, TJAP1, POLR1C, YIPF3, XPO5, POLH, CRIP3,
DNPH1, TTBK1, SLC22A7, ZNF318, ADGRF1, ADGRF4, OPN5, ADGRF2P, CYP39A1, MIR586, NME7, LINC01512, SRF, PTK7, CUL9, RUNX2, KLHDC3, MEA1, MRPL2, CUL7, CNPY3, GNMT, RRP36, PPP2R5D, PTCRA,
KLC4, PEX6, PCDHA10, TNFRSF21, ABCC10, PTCHD4, PCDHA9, PCDHA1, PCDHA2, PCDHA6, PCDHA7, PCDHA4, PCDHA5, PCDHA3, PCDHA8, CLPSL2, RBMS3, FANCE, RPL10A, ZNF76, DEF6, ZBTB9, KIFC1, RPS10-NUDT3, NUDT3,
RPS10, HMGA1, SMIM29, MIR1275, PFDN6, ZBTB22, TAPBP, RGL2, DAXX, SRPK1, LHFPL5, PACSIN1, SPDEF, MIR5690, ARMC12, LINC01016, MLN, LEMD2, TEAD3, SCUBE3, UQCC2, RPS18, WDR46, B3GALT4, MDGA1,
LINC00336, GGNBP1, BAK1, CUTA, PHF1, MIR5004, CLPS, SNRPC, CD99P1, LINC00102, CD99, TCP11, RCAN2, CLPSL1, MAPK13, CCDC167, PIM1, RNF8, BRPF3, TULP1, PPARD, ITPR3, ILRUN, HSD17B8, MIR219A1,
HCG25, SLC39A7, RING1, VPS52, HLA-DPA1, RXRB, COL11A2, SYNGAP1, BLTP3A, TAF11, ZBED1, DHRSX, HLA-DMB, MAPK14, SLC26A8, CMTR1, PUS7
